Organism: Homo sapiens
Source: Enrichr library lncHUB lncRNA Co-Expression
Set type: genes whose expression correlates most with the named gene across public RNA-seq samples
Resource: https://amp.pharm.mssm.edu/lnchub/

Genes (100):
- AMY2A (amylase alpha 2A)
- AMY2B (amylase alpha 2B)
- APLP1 (amyloid beta precursor like protein 1)
- AQP12A (aquaporin 12A)
- AQP12B (aquaporin 12B)
- ATP1A3 (ATPase Na+/K+ transporting subunit alpha 3)
- BSCL2 (BSCL2 lipid droplet biogenesis associated, seipin)
- CAMK2B (calcium/calmodulin dependent protein kinase II beta)
- CASP9 (caspase 9)
- CDK5R2 (cyclin dependent kinase 5 regulatory subunit 2)
- CELA2A (chymotrypsin like elastase 2A)
- CELA2B (chymotrypsin like elastase 2B)
- CELA3A (chymotrypsin like elastase 3A)
- CELA3B (chymotrypsin like elastase 3B)
- CELF3 (CUGBP Elav-like family member 3)
- CELF4 (CUGBP Elav-like family member 4)
- CIMAP1A (ciliary microtubule associated protein 1A)
- CLPS (colipase)
- CPA1 (carboxypeptidase A1)
- CPA2 (carboxypeptidase A2)
- CTRB1 (chymotrypsinogen B1)
- CTRB2 (chymotrypsinogen B2)
- CTRC (chymotrypsin C)
- CTRL (chymotrypsin like)
- CUZD1 (CUB and zona pellucida like domains 1)
- DGKK (diacylglycerol kinase kappa)
- DISP2 (dispatched RND transporter family member 2)
- DMTN (dematin actin binding protein)
- DNAJB8 (DnaJ heat shock protein family (Hsp40) member B8)
- FAIM2 (Fas apoptotic inhibitory molecule 2)
- FRRS1L (ferric chelate reductase 1 like)
- GP2 (glycoprotein 2)
- HCN1 (hyperpolarization activated cyclic nucleotide gated potassium channel 1)
- HNRNPUL2-BSCL2 (HNRNPUL2-BSCL2 readthrough (NMD candidate))
- IFNA4 (interferon alpha 4)
- INA (internexin neuronal intermediate filament protein alpha)
- IQCF2 (IQ motif containing F2)
- JPH4 (junctophilin 4)
- LITAFD (LITAF domain containing)
- MAP6 (microtubule associated protein 6)
- MRGPRG (MAS related GPR family member G)
- NEURL1 (neuralized E3 ubiquitin protein ligase 1)
- NYAP1 (neuronal tyrosine phosphorylated phosphoinositide-3-kinase adaptor 1)
- OR10AG1 (olfactory receptor family 10 subfamily AG member 1)
- OR10C1 (olfactory receptor family 10 subfamily C member 1)
- OR13C8 (olfactory receptor family 13 subfamily C member 8)
- OR14J1 (olfactory receptor family 14 subfamily J member 1)
- OR1S1 (olfactory receptor family 1 subfamily S member 1)
- OR1S2 (olfactory receptor family 1 subfamily S member 2)
- OR2AJ1 (olfactory receptor family 2 subfamily AJ member 1)
- OR4X1 (olfactory receptor family 4 subfamily X member 1)
- OR5W2 (olfactory receptor family 5 subfamily W member 2)
- OR6K6 (olfactory receptor family 6 subfamily K member 6)
- OR8B12 (olfactory receptor family 8 subfamily B member 12)
- OR8U3 (olfactory receptor family 8 subfamily U member 3)
- PDIA2 (protein disulfide isomerase family A member 2)
- PLA2G1B (phospholipase A2 group IB)
- PNLIP (pancreatic lipase)
- PNLIPRP1 (pancreatic lipase related protein 1)
- PRSS1 (serine protease 1)
- PRSS2 (serine protease 2)
- PRSS3 (serine protease 3)
- PTPRN2 (protein tyrosine phosphatase receptor type N2)
- RAB3C (RAB3C, member RAS oncogene family)
- RBPJL (recombination signal binding protein for immunoglobulin kappa J region like)
- RIMBP2 (RIMS binding protein 2)
- RUNDC3A (RUN domain containing 3A)
- SCG5 (secretogranin V)
- SCN3B (sodium voltage-gated channel beta subunit 3)
- SERPINI2 (serpin family I member 2)
- SLC8A2 (solute carrier family 8 member A2)
- ST8SIA3 (ST8 alpha-N-acetyl-neuraminide alpha-2,8-sialyltransferase 3)
- STMN2 (stathmin 2)
- SVOP (SV2 related protein)
- SYCN (syncollin)
- SYNGR3 (synaptogyrin 3)
- SYP (synaptophysin)
- TAGLN3 (transgelin 3)
- TAS2R16 (taste 2 receptor member 16)
- TCEAL6 (transcription elongation factor A like 6)
- TMEM130 (transmembrane protein 130)
- TMEM179 (transmembrane protein 179)
- UNC80 (unc-80 subunit of NALCN channel complex)
- USP17L11 (ubiquitin specific peptidase 17 like family member 11)
- USP17L12 (ubiquitin specific peptidase 17 like family member 12)
- USP17L13 (ubiquitin specific peptidase 17 like family member 13)
- USP17L18 (ubiquitin specific peptidase 17 like family member 18)
- USP17L19 (ubiquitin specific peptidase 17 like family member 19)
- USP17L20 (ubiquitin specific peptidase 17 like family member 20)
- USP17L21 (ubiquitin specific peptidase 17 like family member 21)
- USP17L22 (ubiquitin specific peptidase 17 like family member 22)
- USP17L23 (ubiquitin specific peptidase 17 like family member 23)
- USP17L24 (ubiquitin specific peptidase 17 like family member 24)
- USP17L25 (ubiquitin specific peptidase 17 like family member 25)
- USP17L26 (ubiquitin specific peptidase 17 like family member 26)
- USP17L27 (ubiquitin specific peptidase 17 like family member 27)
- USP17L28 (ubiquitin specific peptidase 17 like family member 28)
- USP17L29 (ubiquitin specific peptidase 17 like family member 29)
- USP17L30 (ubiquitin specific peptidase 17 like family member 30)
- USP17L5 (ubiquitin specific peptidase 17 like family member 5)

Set: NEURL1-AS1
